GO term: cellular response to calcium ion starvation
Species: Gallus gallus
Database: Gene Ontology annotations
Description: Any process that results in a change in state or activity of a cell (in terms of movement, secretion, enzyme production, gene expression, etc.) as a result of deprivation of calcium ions.
Identifier: GO:0072732
Synonyms: cellular response to calcium starvation
Parent terms: is a cellular response to starvation
Aspect: biological process
Evidence codes: IEA electronic annotation; ISS sequence or structural similarity

Genes annotated directly (3):
- MCU (mitochondrial calcium uniporter): involved in, IEA
- ALB (albumin): involved in, IEA; ISS
- SMDT1 (single-pass membrane protein with aspartate rich tail 1): involved in, IEA
